# ovary

Organism: Mus musculus
Source: TISSUES (Jensen lab), knowledge channel; confidence from 1 to 5
Aspect: BrendaTissueOBO

One of the typically paired essential female reproductive organs that produce eggs and in vertebrates female sex hormones.

Genes annotated directly: confidence 4, UniProtKB-RC (33):
- Sf3b1 (splicing factor 3b, subunit 1)
- Nup50 (nucleoporin 50)
- Zar1 (zygote arrest 1)
- Degs1 (delta 4-desaturase, sphingolipid 1)
- Tinf2 (Terf1 (TRF1)-interacting nuclear factor 2)
- Dut (deoxyuridine triphosphatase)
- Vwa5a (von Willebrand factor A domain containing 5A)
- Cpeb1 (cytoplasmic polyadenylation element binding protein 1)
- Esr2 (estrogen receptor 2 (beta))
- Terf2ip (telomeric repeat binding factor 2, interacting protein)
- Cyp19a1 (cytochrome P450, family 19, subfamily a, polypeptide 1)
- Mgarp (mitochondria localized glutamic acid rich protein)
- Grtp1 (GH regulated TBC protein 1)
- Cul5 (cullin 5)
- Figla (folliculogenesis specific basic helix-loop-helix)
- Slc25a3 (solute carrier family 25 (mitochondrial carrier, phosphate carrier), member 3)
- Fuca2 (fucosidase, alpha-L- 2, plasma)
- Tvp23b (trans-golgi network vesicle protein 23B)
- Pcsk1 (proprotein convertase subtilisin/kexin type 1)
- Rhot1 (ras homolog family member T1)
- Pdgfc (platelet-derived growth factor, C polypeptide)
- Zp2 (zona pellucida glycoprotein 2)
- Mob2 (MOB kinase activator 2)
- Dop1a (DOP1 leucine zipper like protein A)
- Hsd17b1 (hydroxysteroid (17-beta) dehydrogenase 1)
- Tmbim6 (transmembrane BAX inhibitor motif containing 6)
- Zbtb14 (zinc finger and BTB domain containing 14)
- Zdhhc20 (zinc finger, DHHC domain containing 20)
- Trim25 (tripartite motif-containing 25)
- Etfa (electron transferring flavoprotein, alpha polypeptide)
- Tdrd1 (tudor domain containing 1)
- Pdia4 (protein disulfide isomerase associated 4)
- Fst (follistatin)

Identifier: BTO:0000975
Parent terms: is a female reproductive gland; is a internal female genital organ
